Organism: Homo sapiens
Source: Enrichr library Rare Diseases GeneRIF Gene Lists
Set type: genes associated with a disease
Resource: https://www.ncbi.nlm.nih.gov/gene/about-generif

Genes (10):
- ACTA2 (actin alpha 2, smooth muscle)
- BRAF (B-Raf proto-oncogene, serine/threonine kinase)
- CD207 (CD207 molecule)
- CD274 (CD274 molecule)
- CLU (clusterin)
- HAVCR2 (hepatitis A virus cellular receptor 2)
- LYVE1 (lymphatic vessel endothelial hyaluronan receptor 1)
- PDPN (podoplanin)
- SPN (sialophorin)
- TIMD4 (T cell immunoglobulin and mucin domain containing 4)

Gene set: Langerhans cell sarcoma
